GO term: D-aspartate transmembrane transport
Species: Canis lupus familiaris
Database: Gene Ontology annotations
Description: The process in which D-aspartate, the D-enantiomer of the anion of (2R)-2-aminobutanedioic acid  is transported across a lipid bilayer, from one side of a membrane to the other, by means of some agent such as a transporter or pore.
Identifier: GO:0070777
Parent terms: is a aspartate transmembrane transport; is a D-amino acid transport
Child terms with annotated genes: D-aspartate import across plasma membrane (2)
Aspect: biological process
Evidence codes: IEA electronic annotation

Genes annotated directly (1):
- SLC1A1 (solute carrier family 1 member 1): involved in, IEA

Further genes annotated to more specific terms (1):
- SLC1A3 (solute carrier family 1 member 3)
